GO term: nuclear envelope organization
Species: Rattus norvegicus
Database: Gene Ontology annotations
Description: A process that is carried out at the cellular level which results in the assembly, arrangement of constituent parts, or disassembly of the nuclear envelope.
Identifier: GO:0006998
Synonyms: nuclear envelope organisation
Parent terms: is a membrane organization; part of nucleus organization; part of endomembrane system organization
Child terms with annotated genes: nuclear membrane organization (35)
Aspect: biological process
Evidence codes: IBA biological aspect of ancestor; IEA electronic annotation; ISO sequence orthology; ISS sequence or structural similarity

Genes annotated directly (13):
- Lmna (lamin A/C): acts upstream of or within, ISO | involved in, ISS; IBA; ISO
- Reep3 (receptor accessory protein 3): involved in, ISO
- Tmem170a (transmembrane protein 170A): involved in, ISO
- Parp11 (poly (ADP-ribose) polymerase family, member 11): acts upstream of or within, ISO
- Lmnb1 (lamin B1): involved in, ISS; IBA; ISO
- Efcc1 (EF-hand and coiled-coil domain containing 1): involved in, IBA
- Syne2 (spectrin repeat containing nuclear envelope protein 2): acts upstream of or within, ISO
- Tor1a (torsin family 1, member A): acts upstream of or within, ISO | involved in, ISS
- Zmpste24 (zinc metallopeptidase STE24): acts upstream of or within, ISO | involved in, IEA; ISO
- Dmpk (DM1 protein kinase): involved in, IBA; IEA; ISO
- Nup155 (nucleoporin 155): acts upstream of or within, ISO
- Lmnb2 (lamin B2): involved in, IBA
- Tmem201 (transmembrane protein 201): involved in, ISO

Genes annotated directly: involved in, ISS; ISO (4):
Nup93, Reep4, Ctdnep1, Des

Further genes annotated to more specific terms (32):
Brox, Ube2m, Gper1, Ndel1, Pafah1b1, Padi4, Chmp6, Chmp1a, Chmp1b, Atr, Tmem43, Tmpo, Emd, Chmp4b, Tardbp, Ankle2, Tor1aip1, Spast, Chmp4bl1, Tor1b, Cdk1, Chmp2b, Lemd3, Chmp5, Nemp1,
Chmp2a, Chmp7, Banf1, Chmp3, Akap8l, Dctn1, Chmp4c
